Organism: Escherichia coli K-12
Source: Gene Ontology annotations
Aspect: biological process
Evidence codes: IBA biological aspect of ancestor; IDA direct assay; IEA electronic annotation

Genes annotated directly (3):
- argF (ornithine carbamoyltransferase ArgF): involved in, IDA PMID:4558857; IBA; IEA
- argI (ornithine carbamoyltransferase ArgI): involved in, IDA PMID:4558857; IBA; IEA
- ygeW (putative carbamoyltransferase YgeW): involved in, IBA

Complexes and other annotated entities (4):
- Ornithine transcarbamoylase complex, argFFF variant: involved in, IDA PMID:4558857
- Ornithine transcarbamoylase complex, argFFI variant: involved in, IDA PMID:4558857
- Ornithine transcarbamoylase complex, argFII variant: involved in, IDA PMID:4558857
- Ornithine transcarbamoylase complex, argIII variant: involved in, IDA PMID:4558857

GO term: L-citrulline biosynthetic process
The chemical reactions and pathways resulting in the formation of L-citrulline, N5-carbamoyl-L-ornithine, an alpha amino acid not found in proteins.
Identifier: GO:0019240
Synonyms: citrulline anabolism; citrulline biosynthesis; citrulline formation; citrulline synthesis
Parent terms: is a amino acid biosynthetic process; is a non-proteinogenic amino acid biosynthetic process
